Organism: Homo sapiens
Source: ChEA3 tissue library, circulatory
Content: genes co-expressed with the factor in samples of this tissue

Co-expressed genes (300):
WDR24, FAAP100, ZNF446, ABHD8, BTBD2, ZNF76, TAB1, FZR1, ZNF775, MED16, CCDC106, ZFTRAF1, SGSM2, PPP1R37, TMEM94, HSF1, USP20, CSNK1G2, OGFOD2, GORASP1, SAMD10, SPHK2, HSD17B1, MPND, VPS9D1,
TEPSIN, ZNF524, MINK1, SLC45A1, ZBTB45, SLC9A5, ZNF768, METTL25B, DUSP8P5, SPATA20, STARD3, FCSK, GPS1, PLCD3, CPSF1, CLCN7, JMJD7, ANO8, NDOR1, PCNX3, GLI4, ZNF219, ANAPC2, LLGL1, ZNF282,
RUSC1, CACFD1, ARRDC1, LRFN3, DNAJC4, PTOV1, WDTC1, TRIM62, RNF123, MAP2K7, SHARPIN, FAM171A2, MED25, FDXR, HYAL3, RNF208, CCDC183, IL17RC, ZNF865, DGKZ, KAT2A, RNPEPL1, PIGQ, USP21, TMEM259,
UCKL1, LRRC14, NME3, VPS37D, FASTK, CACNB3, RFNG, SGSH, SEMA4G, GAS2L1, SIX5, MEN1, TBC1D17, MVB12A, UBALD1, TRMT2A, SPPL2B, BOK, ARMC7, ATG4B, WBP1, ZBTB48, ALOX12, CPTP, NAA80,
SLC33A2, TSC2, CHMP6, GRN, INPPL1, RAI1, FBXO10, SH2B1, MAP2K2, PIGZ, PCSK4, ZNF653, TMEM161A, NPEPL1, ZNF837, MAP3K10, FBF1, ZNF575, TCEA2, TUBG2, NISCH, RGS19, BORCS6, LTB4R2, OPRL1,
ZBTB7B, TBC1D9B, EVI5L, NCKAP5L, NADK, MCRIP1, NHSL3, PEX10, ZDHHC8, SLC26A11, CLDN15, RP11-274B21.3, NAT14, PAK4, RAB40C, ATG2A, TMEM102, INTS1, DGCR2, BAHD1, DXO, PSKH1, SNORC, MARK4, ADAT3,
URAHP, ZNF512B, SGSM3, HS1BP3, ZNF580, MOSPD3, TRABD, ACBD4, ENGASE, EPN1, AC004951.5, EFNA3, PDK2, TYK2, ETNK2, ESS2, ZNHIT2, PNPLA6, AGRN, CLSTN3, PEX11G, LMTK3, PLD3, SCRN2, SH3GLB2,
CBARP, CDK16, RHPN1, CC2D1A, XRCC1, ACADS, RAB11FIP3, DAGLA, MAP1LC3A, TPRN, SLC4A2, HSD17B1P1, FIZ1, ZNF784, PAOX, PRKAR1B, ZNF142, TMUB2, PLD2, GPR137, MICALL1, KIF12, MXD4, MLST8, UBTD1,
ZNF581, ZNF517, NLGN2, POLL, ZBTB22, INCA1, KLHL26, GMIP, DNASE1L2, ACSF2, SAXO4, SELENOO, SSBP4, COL11A2, ZNF513, PGAP6, SYNGR2, BBC3, CASTOR1, TTC36, NEURL4, PEX14, ELMO3, RING1, HSD11B1L,
CMTM1, MGAT5B, KIAA2013, MAPK7, KIFC2, DVL2, PYGO2, ZER1, TAF6L, ALDH4A1, AP2A2, GAMT, CTNS, HSD17B14, ZSWIM8, ASIC3, AC018755.16, ATXN7L3, UCN, HDAC10, KLC4, INPP5J, ENKD1, TMEM240, GGA3,
COASY, C16orf86, NLRX1, ANKRD23, MYPOP, SSH3, MGAT4B, AK1, INPP5E, TOP3B, CRAT, HCN3, CTXN1, ZNF579, EXOC7, KIF1C, SRC, FHIP2B, PHOSPHO1, SCNN1D, NSMF, SHC1, XKR8, LMNTD2, VAV2,
ZNF205, XAB2, DLG4, HDAC7, MAP7D1, SYNGR1, CAPN10, CDH24, ZDHHC1, ZNF358, FAM229A, TSNARE1, FLYWCH1, GAA, ABHD16B, TMEM63B, JMJD8, TMEM86B, SNRNP70, KCTD2, SLC75A1, MMP25, SIRT3, SLC16A5, DHX34

Transcription factor: ZNF687 (zinc finger protein 687)
